Gene set: CPD
Species: Homo sapiens
Database: Harmonizome dataset NURSA Protein-Protein Interactions
Description: carboxypeptidase D. The metallocarboxypeptidase family of enzymes is divided into 2 subfamilies based on sequence similarities. The pancreatic carboxypeptidase-like and the regulatory B-type carboxypeptidase subfamilies. Carboxypeptidase D has been identified as a regulatory B-type carboxypeptidase. CPD is a homolog of duck gp180, a hepatitis B virus-binding protein. Transcript variants utilizing alternative polyadenylation signals exist for this gene. [provided by RefSeq, Jul 2008] (NCBI Entrez Gene Database, 1362)
Link: http://www.ncbi.nlm.nih.gov/gene/1362
Set type: interacting protein
Association: protein-protein associations by co-occurrence of proteins in complexes recovered using IP-MS
Measurement: protein complex by immuno-precipitation followed by mass spectrometry

Genes (21):
- SYNE1 (spectrin repeat containing nuclear envelope protein 1)
- BPHL (biphenyl hydrolase like)
- CRTC1 (CREB regulated transcription coactivator 1)
- IPO11 (importin 11)
- DNAH5 (dynein axonemal heavy chain 5)
- HECTD3 (HECT domain E3 ubiquitin protein ligase 3)
- CUEDC2 (CUE domain containing 2)
- ATE1 (arginyltransferase 1)
- WDR91 (WD repeat domain 91)
- MAP4K4 (mitogen-activated protein kinase kinase kinase kinase 4)
- MYH14 (myosin heavy chain 14)
- TRIM39 (tripartite motif containing 39)
- FLACC1 (flagellum associated containing coiled-coil domains 1)
- EEF1B2 (eukaryotic translation elongation factor 1 beta 2)
- AP2B1 (adaptor related protein complex 2 subunit beta 1)
- FADD (Fas associated via death domain)
- PIH1D2 (PIH1 domain containing 2)
- LGALS3 (galectin 3)
- ESCO2 (establishment of sister chromatid cohesion N-acetyltransferase 2)
- SMG6 (SMG6 nonsense mediated mRNA decay factor)
- JAKMIP2 (janus kinase and microtubule interacting protein 2)
